# rRNA pseudouridine synthesis

Organism: Escherichia coli K-12
Source: Gene Ontology annotations
Aspect: biological process
Evidence codes: IMP mutant phenotype

The intramolecular conversion of uridine to pseudouridine in an rRNA molecule.

Genes annotated directly (1):
- rluA (23S rRNA pseudouridine(746) and tRNA pseudouridine(32) synthase): acts upstream of or within, IMP PMID:10383384

Further genes annotated to more specific terms (7):
- rluB (23S rRNA pseudouridine(2605) synthase)
- rluC (23S rRNA pseudouridine(955/2504/2580) synthase)
- rluD (23S rRNA pseudouridine(1911/1915/1917) synthase)
- rluE (23S rRNA pseudouridine(2457) synthase)
- rluF (23S rRNA pseudouridine(2604) and tRNA(Tyr) pseudouridine(35) synthase)
- rsuA (16S rRNA pseudouridine(516) synthase)
- truC (tRNA pseudouridine(65) synthase)

Identifier: GO:0031118
Parent terms: is a rRNA modification; is a pseudouridine synthesis
Child terms with annotated genes: enzyme-directed rRNA pseudouridine synthesis (8)
